Organism: Homo sapiens
Source: Harmonizome dataset GeneRIF Biological Term Annotations
Set type: biological term
Association: gene-biological term associations from literature-supported statements describing functions of genes
Measurement: association by literature curation

Genes (442):
ABCA1, ABCB1, ABCC1, ABCC2, ABCC4, ABCC8, ABCG2, ABCG8, ACE, ACP3, ADIPOQ, ADORA1, ADRB1, ADRB2, ADRB3, AGO2, AGT, AGTR1, AKR1C2, AKT1, ALB, ALDH2, ALK, ALOX5, ANGPT2,
ANKK1, ANP32A, APC, APOA1, APOE, APP, AR, ARSA, ASIC2, ATP2B2, ATP7B, ATR, ATXN3, AURKA, AURKB, AURKC, AXIN1, BAGE, BAK1, BAX, BCL2, BCL2L1, BDKRB1, BDKRB2, BDNF,
BIRC3, BIRC5, BMI1, BRAF, BRCA1, CA9, CAMK2B, CASP3, CASR, CCL2, CCL20, CCR5, CD14, CD22, CD226, CD274, CD28, CD34, CD3D, CD3G, CD40, CD44, CD9, CDA, CDH1,
CDKN2A, CDKN2B, CES1, CES2, CETP, CFTR, CHEK1, CHEK2, CKM, CLCNKA, CLCNKB, CLDN1, CLEC4M, CNR1, COL1A1, COL4A2, COMT, CRBN, CRP, CSF1R, CTNNB1, CXADR, CXCL12, CXCL13, CXCR4,
CXCR5, CYP1B1, CYP2A6, CYP2C19, CYP2C9, CYP2D6, CYP2E1, CYP3A4, CYP3A5, DDIT3, DELEC1, DNM1L, DPP4, DPYD, DRD2, DRD3, DRD4, DTX3L, DUT, EDNRA, EGFR, EIF2AK3, ELAVL1, ERAP1, ERAP2,
ERBB2, ERBB3, ERCC1, ERP29, ESR1, ESR2, F8, FASLG, FBXO32, FBXW7, FCGR2A, FCGR2C, FCGR3A, FDPS, FFAR1, FGF2, FGFR1, FHIT, FLG, FLT1, FLT3, FLT3LG, FMR1, FOLH1, FOXP3,
FPGS, FSHR, FTL, FUS, GABRA2, GADD45B, GAGE1, GCG, GCGR, GHR, GHRH, GHSR, GJB1, GJB2, GLA, GLCCI1, GLRA1, GNA11, GNAI1, GNAS, GNB1, GNB3, GNGT1, GOLM1, GRIN2A,
GSTA1, GSTM1, GSTM2, GSTP1, GUCY2D, GUSB, GZMK, HCAR1, HDAC2, HDAC6, HEY1, HGF, HIF1A, HK1, HLA-A, HLA-C, HMGB1, HMGB2, HOXA10, HOXB9, HPGD, HRH3, HRH4, HSD11B1, HSP90AA1,
HSPA9, HSPB1, HTR1A, HTR3A, HTR7, HTRA1, ICAM1, IDO1, IFNL3, IFNL4, IGF1, IGF1R, IGF2BP2, IGFBP1, IGFBP2, IGFBP3, IL10, IL12A, IL1RN, IL2, IL21, IL6, ILK, IRF1, IRGM,
JAK2, JUN, KCNQ2, KCNT1, KDM1A, KDR, KIF6, KIR2DL1, KIR2DL2, KIR2DL3, KLRC1, KLRK1, KMT2A, KRAS, KRT20, LEP, LRP5, LTF, LUM, MAGEA1, MAGEA3, MAOA, MAPK14, MAPKAPK2, MAPT,
MC2R, MCOLN3, MDK, MDM2, MEN1, MET, MFN2, MIR122, MIR138-1, MIR196A2, MIR200A, MIR200B, MIR21, MIR34A, MIR7-1, MIR802, MIR98, MME, MMP1, MMP2, MMP7, MSH5, MTDH, MTHFR, MTNR1B,
MTOR, MUC16, MYD88, NCOA3, NEDD4L, NEFL, NEU3, NEWENTRY, NFE2L2, NFKB1, NHERF1, NLRP3, NMU, NOS3, NOTCH1, NOTCH3, NOX4, NPPA, NPY, NQO1, NQO2, NR1I2, NR1I3, NR3C1, NR4A2,
NRAS, NRG1, OGG1, OPRM1, PARP1, PARP14, PARP9, PAX2, PCDH19, PDE3B, PDGFC, PEA15, PFKM, PGF, PIK3CA, PKD2, PLA2G2A, PLAT, PLAU, PLAUR, PLK1, PON1, PPARA, PPARG, PPARGC1A,
PPP2R2A, PRKCE, PRNP, PSMD10, PTEN, PTGS2, PTPN13, PTPRC, PTPRD, PTTG1, PTTG1IP, RAD51, RASSF1, RB1, RBM3, RBP4, RETN, RHOA, RIGI, RLN2, RNF115, ROS1, RPL23, RPS6, RRM1,
RRM2, RRM2B, RXRA, RYR2, SERPINA1, SERPINB9, SERPINE1, SHH, SIRT3, SLC11A1, SLC14A2, SLC15A1, SLC19A1, SLC19A3, SLC22A6, SLC22A8, SLC25A43, SLC26A3, SLC29A1, SLC30A8, SLC31A1, SLC5A2, SLC5A5, SLC5A8, SLC6A4,
SLC6A5, SLCO1B1, SLCO1B3, SOD1, SORL1, SP1, SPP1, SPRY4, SRC, SRD5A1, SRD5A2, SSTR2, STAT2, STAT3, STK11, STUB1, STXBP5, SUMF1, SV2A, TCF7L2, TCN2, TERT, TFF3, TFRC, TGFB1,
TIMP2, TKTL1, TNF, TNFRSF10A, TNFRSF10B, TNFRSF13C, TNFRSF1A, TNFRSF1B, TNFRSF6B, TNFRSF9, TNFSF10, TNFSF13B, TNFSF4, TNNI3, TOP1, TOP2A, TOR1A, TP53, TP63, TP73, TPMT, TRPM8, TTR, TUBB3, TXNRD1,
TYMP, TYMS, UBE2I, UGT1A1, UGT1A4, UMPS, UNG, UPRT, VAMP1, VDAC1, VEGFA, WDR26, WEE1, WRN, WT1, XIAP, XRCC1

Set: efficacy
